Organism: Danio rerio
Source: FishEnrichr library GO Biological Process 2018
Set type: genes annotated to a Gene Ontology biological process

Genes (11):
- camsap1b (calmodulin regulated spectrin associated protein 1b)
- fitm2 (fat storage inducing transmembrane protein 2)
- git2a (GIT ArfGAP 2a)
- qrich1 (glutamine-rich 1)
- si:ch211-173p18
- si:ch211-266o15
- strip1 (striatin interacting protein 1)
- wtip (WT1 interacting protein)
- zmym2 (zinc finger, MYM-type 2)
- zmym4.1 (zinc finger MYM-type containing 4, tandem duplicate 1)
- zranb1b (zinc finger, RAN-binding domain containing 1b)

Set: regulation of cell morphogenesis (GO:0022604)
